# rDNA heterochromatin formation

Organism: Candida tropicalis MYA-3404
Source: Gene Ontology annotations
Aspect: biological process
Evidence codes: IEA electronic annotation

The formation of heterochromatin at ribosomal DNA, characterized by the modified histone H3K9me3.

Genes annotated directly (2):
- CTRG_03829 (uncharacterized protein): acts upstream of or within, IEA
- SIR2 (Sir2p): acts upstream of or within, IEA

Identifier: GO:0000183
Synonyms: rDNA heterochromatin assembly
Parent terms: is a facultative heterochromatin formation; part of nucleolar chromatin organization
